# non-membrane spanning protein tyrosine phosphatase activity

Organism: Mus musculus
Source: Gene Ontology annotations
Aspect: molecular function
Evidence codes: IBA biological aspect of ancestor; IDA direct assay; IEA electronic annotation; IMP mutant phenotype; ISO sequence orthology; ISS sequence or structural similarity

Catalysis of the reaction: non-membrane spanning protein tyrosine phosphate + H2O = non-membrane spanning protein tyrosine + phosphate.

Genes annotated directly (10):
- Dusp22 (dual specificity phosphatase 22): enables, IEA; ISO
- Ptpn4 (protein tyrosine phosphatase, non-receptor type 4): enables, IDA PMID:11054567
- Ptpn6 (protein tyrosine phosphatase, non-receptor type 6): enables, IBA
- Acp1 (acid phosphatase 1, soluble): enables, IEA
- Ptpn11 (protein tyrosine phosphatase, non-receptor type 11): enables, IMP PMID:15273746; IDA PMID:8955893; ISS; IBA; 2 more
- Ptpn22 (protein tyrosine phosphatase, non-receptor type 22 (lymphoid)): enables, IEA
- Ptpn2 (protein tyrosine phosphatase, non-receptor type 2): enables, IBA; ISO
- Ptpn12 (protein tyrosine phosphatase, non-receptor type 12): enables, IEA
- Ptpn18 (protein tyrosine phosphatase, non-receptor type 18): enables, IDA PMID:8875997; IEA
- Ptpn1 (protein tyrosine phosphatase, non-receptor type 1): enables, IBA

Identifier: GO:0004726
Parent terms: is a protein tyrosine phosphatase activity
